Organism: Canis lupus familiaris
Source: Gene Ontology annotations
Aspect: molecular function
Evidence codes: IEA electronic annotation

Genes annotated directly (3):
- MLH1 (mutL homolog 1): enables, IEA
- MSH2 (mutS homolog 2): contributes to, IEA
- MSH6 (mutS homolog 6): contributes to, IEA

GO term: guanine/thymine mispair binding
Binding to a double-stranded DNA region containing a G/T mispair.
Identifier: GO:0032137
Synonyms: G/T mispair binding; T/G mispair binding; thymine/guanine mispair binding
Parent terms: is a mismatched DNA binding
